Peptide hormone biosynthesis
Homo sapiens, Enrichr library BioPlanet 2019

Set type: genes taking part in a curated pathway
Resource: https://tripod.nih.gov/bioplanet/

Genes (12):
- LHB (luteinizing hormone subunit beta)
- INHA (inhibin subunit alpha)
- INHBC (inhibin subunit beta C)
- INHBA (inhibin subunit beta A)
- POMC (proopiomelanocortin)
- INHBE (inhibin subunit beta E)
- FSHB (follicle stimulating hormone subunit beta)
- CGB3 (chorionic gonadotropin subunit beta 3)
- CGA (glycoprotein hormones, alpha polypeptide)
- TSHB (thyroid stimulating hormone subunit beta)
- INHBB (inhibin subunit beta B)
- PCSK1 (proprotein convertase subtilisin/kexin type 1)
